Gene set: cd1a
Organism: Homo sapiens
Source: Harmonizome dataset GeneRIF Biological Term Annotations
Set type: biological term
Association: gene-biological term associations from literature-supported statements describing functions of genes
Measurement: association by literature curation
CD1a molecule. This gene encodes a member of the CD1 family of transmembrane glycoproteins, which are structurally related to the major histocompatibility complex (MHC) proteins and form heterodimers with beta-2-microglobulin. The CD1 proteins mediate the presentation of primarily lipid and glycolipid antigens of self or microbial origin to T cells. The human genome contains five CD1 family genes organized in a cluster on chromosome 1. The CD1 family members are thought to differ in their cellular localization and specificity for particular lipid ligands. The protein encoded by this gene localizes to the plasma membrane and to recycling vesicles of the early endocytic system. Alternatively spliced transcript variants have been observed, but their biological validity has not been determined. [provided by RefSeq, Jul 2008] (NCBI Entrez Gene Database, 909)

Genes (26):
- ATF2 (activating transcription factor 2)
- CD1A (CD1a molecule)
- CD1B (CD1b molecule)
- CD1C (CD1c molecule)
- CD1D (CD1d molecule)
- CD1E (CD1e molecule)
- CD207 (CD207 molecule)
- CD34 (CD34 molecule)
- CD68 (CD68 molecule)
- CD74 (CD74 molecule)
- CD83 (CD83 molecule)
- CD86 (CD86 molecule)
- CREB1 (cAMP responsive element binding protein 1)
- CTNNB1 (catenin beta 1)
- ESR1 (estrogen receptor 1)
- F13A1 (coagulation factor XIII A chain)
- IL3RA (interleukin 3 receptor subunit alpha)
- ITGAX (integrin subunit alpha X)
- NEWENTRY
- PGR (progesterone receptor)
- PTGS1 (prostaglandin-endoperoxide synthase 1)
- PTGS2 (prostaglandin-endoperoxide synthase 2)
- SNRPE (small nuclear ribonucleoprotein polypeptide E)
- TLR2 (toll like receptor 2)
- TNFRSF6B (TNF receptor superfamily member 6b)
- TNFSF10 (TNF superfamily member 10)
